Organism: Mus musculus
Source: TFLink, small- and large-scale evidence

Targets (3):
Wnt3a, Wnt7b, Ccnd1

Transcription factor: Foxl1 (forkhead box L1)
